# Autoimmune hemolytic anemia

Organism: Homo sapiens
Source: Enrichr library Rare Diseases GeneRIF Gene Lists
Set type: genes associated with a disease
Resource: https://www.ncbi.nlm.nih.gov/gene/about-generif

Genes (56):
ACP5, AQP1, C1S, C5, CCL4, CD22, CD3G, CD47, CD5, CD55, CD59, CFH, CFHR1, CNR2, CR1, CTLA4, CXCL13, DGKE, DOCK8, FCGR1A, FCGR2B, FOXP3, HMGN2, HP, IFNB1,
IFNG, IGHG3, IL10, IL17A, IL2, IL33, IL6, LYN, MBL2, MIR150, MTOR, MYB, PTEN, PTPN6, RAG1, RAG2, RHD, SIRPA, SLC4A1, STAT3, STIM1, TGFB1, TLR9, TNF, TNFRSF1A,
TNFRSF1B, TNFSF13, TNFSF13B, TP53, TPP2, ZAP70
